# Microglial Cell Brain Human

Organism: Homo sapiens
Source: Enrichr library CellMarker 2024
Set type: marker genes of a cell type
Resource: http://bio-bigdata.hrbmu.edu.cn/CellMarker/

Genes (360):
ABI3, ACACA, ACD, ACTR3B, ADAM8, ADAMTS13, ADORA3, ADRB2, ADSS1, AIF1, ALDOA, AMH, ANK1, ANXA3, ANXA5, APBB1IP, APBB2, APLP2, APOC4, APOE, AQP6, ARHGDIB, ARRDC4, ARSA, ASAH1,
ASPH, ASTN1, ATOH8, ATOX1, ATP1A3, ATP1B3, ATP6V0C, ATP6V0D2, AXL, B2M, BAIAP2L2, BAMBI, BCL2A1, BHLHE40, BHLHE41, BIN1, BST2, C1QA, C1QB, C1QC, C3, C3AR1, CADM1, CAPG, CBX6,
CCK, CCL2, CCL3, CCL4, CCND1, CCT3, CD14, CD163, CD300LB, CD34, CD40, CD5, CD52, CD63, CD68, CD74, CD83, CD9, CECR2, CH25H, CHCHD5, CHST2, CLDN15, CLEC7A, COLEC12,
COPS9, COX4I1, COX6A1, COX6A2, COX8A, CPD, CREG1, CRLF2, CSF1, CSF1R, CSF2RA, CST7, CSTB, CTSA, CTSB, CTSD, CTSE, CTSL, CTSZ, CX3CR1, CXCL14, CXCL16, CXCR4, CYBB, DKK2,
DNAJB14, DNAJB4, DOCK8, DPP4, DPP7, DPYD, DPYS, ECM1, EEF1A1, EEF1B2, EGLN3, EMP2, EPHX1, FAABTP, FABP3, FABP5, FAM20C, FBRSL1, FCER1G, FCGR1A, FKBP5, FLT1, FOXP1, FTH1, FTL,
FXYD6, GALK1, GAS2L1, GAS2L3, GAS7, GBA1, GFAP, GLB1, GLT1D1, GM2A, GNAS, GNG7, GPNMB, GPR183, GPR34, GPR65, GPR84, GRIA2, GRN, GSTM5, GTSE1, GUSB, GYPC, HCAR2, HEXA,
HIF1A, HLA-B, HLA-DRA, HLA-DRB1, HMOX1, HPSE, HSPA8, IFI44, IFNGR1, IGF1, IGSF10, IL15, IL18BP, IL1B, IL4I1, INF2, IRF8, ISL1, ITGAM, ITGAX, KCNJ2, KCNJ5, KCNMA1, KIAA1217, KIF1A,
KLF2, LAPTM5, LCP1, LDHA, LGALS1, LGALS3BP, LGI2, LHX1, LILRB4, LOX, LRPAP1, LSR, MAFF, MAMDC2, MARCKS, MCM5, MEIS1, MNDA, MOBP, MOV10L1, MPEG1, MRPS12, MS4A6A, MYO1E, MYO5A,
NAV3, NCEH1, NDUFA1, NDUFA6, NELL1, NEUROD2, NEXN, NIN, NLRP1, NOS2, NPC2, OLFML3, P2RY12, P2RY13, PABPC1, PAX6, PDCD1, PDGFRA, PEBP1, PERP, PGAM1, PGK1, PHETA1, PILRA, PKM,
PLAUR, PLBD2, PLD3, PLEKHH2, PLIN2, PLXNC1, PRDX1, PSAT1, PSTPIP1, PTCHD1, PTPRC, PTPRG, PTPRZ1, PTTG1, RAMP1, RFTN1, RFX2, RHOB, RIMS2, RPL10A, RPL11, RPL12, RPL13, RPL13A, RPL14,
RPL17, RPL18A, RPL22, RPL27A, RPL3, RPL32, RPL35, RPL35A, RPL37, RPL37A, RPL38, RPL39, RPL5, RPL6, RPL7, RPLP0, RPLP1, RPLP2, RPS10, RPS14, RPS15, RPS15A, RPS16, RPS18, RPS19,
RPS2, RPS20, RPS21, RPS24, RPS25, RPS26, RPS27A, RPS28, RPS3, RPS3A, RPS4X, RPS5, RPS9, RPSA, RUNX3, S100A4, SALL1, SCD5, SCPEP1, SDF2L1, SDF4, SECTM1, SELENBP1, SERPINE2, SERPINF1,
SH3PXD2B, SIGLEC8, SLAMF9, SLC11A1, SLC18A1, SLC1A3, SLC2A5, SLC38A7, SMAD7, SMIM3, SORL1, SOX2, SPI1, SPP1, SPRY1, SSR4, ST14, STAB1, STEAP3, SULF2, SYNDIG1L, SYNGR1, TAL1, TCAP, TCF7L2,
TEK, TENT5C, TGFBI, TIMP2, TLN2, TLR2, TM9SF1, TMED3, TMEM119, TMEM163, TNF, TNFRSF21, TNFSF8, TOX2, TPD52, TPI1, TPT1, TREM2, TSHZ3, TSPO, TTYH1, TTYH3, TUBA1A, TYROBP, ULK3,
VCAN, VENTX, VPS13C, XBP1, ZBTB8B, ZNF532, ZNF662, ZNF696, ZNF703, ZNF843
